Organism: Homo sapiens
Source: SMPDB, Enrichment Map gene sets

Genes (14):
- AGL (amylo-alpha-1,6-glucosidase and 4-alpha-glucanotransferase)
- Amy2
- GCK (glucokinase)
- GPI (glucose-6-phosphate isomerase)
- GUSB (glucuronidase beta)
- GYS2 (glycogen synthase 2)
- HK2 (hexokinase 2)
- PGM1 (phosphoglucomutase 1)
- PGM2L1 (phosphoglucomutase 2 like 1)
- PYGL (glycogen phosphorylase L)
- SI (sucrase-isomaltase)
- UGDH (UDP-glucose 6-dehydrogenase)
- UGP2 (UDP-glucose pyrophosphorylase 2)
- Ugt2b1

Pathway: Glycogenosis, Type VI. Hers Disease
Identifier: SMP0120838
